Organism: Homo sapiens
Source: Probes & Drugs

Targets (6):
- DPP8 (dipeptidyl peptidase 8): biochemical pActivity 6.62
- DPP4 (dipeptidyl peptidase 4): covalent; biochemical pActivity 9.22
- DPP9 (dipeptidyl peptidase 9): biochemical pActivity 7.41
- DPP7 (dipeptidyl peptidase 7): biochemical pActivity 5.71
- FAP (fibroblast activation protein alpha): biochemical pActivity 6.3
- PREP (prolyl endopeptidase): biochemical pActivity 7.4

Compound: PD140218
